Compound: PONATINIB
Species: Homo sapiens
Database: DSigDB
Evidence: text mining of abstracts

Genes named with it (3):
- AURKB (aurora kinase B): PMID 22409268, 22409268, 23430109, 23430109, 21482694, 22519766
- DDR2 (discoidin domain receptor tyrosine kinase 2): PMID 23563700, 23563700, 22875613, 22238366, 23468082, 24124571
- TPM3 (tropomyosin 3): PMID 21908430, 22956142, 23576564, 23616953, 23684619, 21098337
